Gene list: TEAD1
Species: Homo sapiens
Database: Harmonizome dataset MotifMap Predicted Transcription Factor Targets
Description: TEA domain family member 1 (SV40 transcriptional enhancer factor). This gene encodes a ubiquitous transcriptional enhancer factor that is a member of the TEA/ATTS domain family. This protein directs the transactivation of a wide variety of genes and, in placental cells, also acts as a transcriptional repressor. Mutations in this gene cause Sveinsson's chorioretinal atrophy. Additional transcript variants have been described but their full-length natures have not been experimentally verified. [provided by RefSeq, May 2010] (NCBI Entrez Gene Database, 7003)
Set type: transcription factor
Association: target gene-transcription factor associations predicted using known transcription factor binding site motifs
Measurement: association by computational motif search

Genes (15):
- CCDC77 (coiled-coil domain containing 77)
- DDX3X (DEAD-box helicase 3 X-linked)
- DNMT3A (DNA methyltransferase 3 alpha)
- ELF3 (E74 like ETS transcription factor 3)
- JUP (junction plakoglobin)
- KIF1C (kinesin family member 1C)
- KRT19 (keratin 19)
- LMBR1L (limb development membrane protein 1 like)
- MYL11 (myosin light chain 11)
- NBPF10 (NBPF member 10)
- NOTCH2NLA (notch 2 N-terminal like A)
- PTPRJ (protein tyrosine phosphatase receptor type J)
- SH3BGRL2 (SH3 domain binding glutamate rich protein like 2)
- SLC5A2 (solute carrier family 5 member 2)
- VIT (vitrin)
